# regulation of mRNA stability

Organism: Rattus norvegicus
Source: Gene Ontology annotations
Aspect: biological process
Evidence codes: IBA biological aspect of ancestor; IDA direct assay; IEA electronic annotation; IMP mutant phenotype; ISO sequence orthology; ISS sequence or structural similarity

Any process that modulates the propensity of mRNA molecules to degradation. Includes processes that both stabilize and destabilize mRNAs.

Genes annotated directly (23):
- Zc3h14 (zinc finger CCCH type containing 14): involved in, IEA; IBA
- Carhsp1 (calcium regulated heat stable protein 1): involved in, ISS; IBA; ISO
- Alkbh5 (alkB homolog 5, RNA demethylase): involved in, ISS; IEA; ISO
- Ago1 (argonaute RISC component 1): involved in, IMP PMID:26846850
- Fmr1 (fragile X messenger ribonucleoprotein 1): involved in, ISS; IBA; ISO
- Vim (vimentin): involved in, ISO
- Cacng7 (calcium voltage-gated channel auxiliary subunit gamma 7): involved in, IMP PMID:18923037
- Zfp36 (zinc finger protein 36): acts upstream of or within, ISO | involved in, ISS; ISO
- Ago2 (argonaute RISC catalytic component 2): involved in, IMP PMID:26846850
- Pum1 (pumilio RNA-binding family member 1): involved in, IBA; IEA; ISO
- Zfp36l2 (zinc finger protein 36, C3H type-like 2): acts upstream of or within, ISO | involved in, IEA; ISO
- Elavl4 (ELAV like RNA binding protein 4): involved in, IMP PMID:22736542
- Pum2 (pumilio RNA-binding family member 2): involved in, IBA; IEA; ISO
- Fxr2 (FMR1 autosomal homolog 2): involved in, IBA
- Hnrnpd (heterogeneous nuclear ribonucleoprotein D): acts upstream of or within, ISO | involved in, IEA
- Khsrp (KH-type splicing regulatory protein): involved in, ISS; IBA; ISO
- Zfp36l1 (zinc finger protein 36, C3H type-like 1): acts upstream of or within, ISO | involved in, IDA PMID:11279239; IDA PMID:12748283; ISS; IEA; 1 more
- Fxr1 (FMR1 autosomal homolog 1): involved in, IBA
- Dhx36 (DEAH-box helicase 36): involved in, ISS; IEA; ISO
- Apex1 (apurinic/apyrimidinic endodeoxyribonuclease 1): involved in, ISS; ISO
- Rbm24 (RNA binding motif protein 24): involved in, ISO
- Csdc2 (cold shock domain containing C2): involved in, IBA
- Dcp2 (decapping mRNA 2): involved in, ISO

Genes annotated directly: involved in, IEA; ISO (7):
Pias4, Ythdf1, Rc3h1, Senp1, Rbm33, Ythdf3, Ythdf2

Genes annotated directly: involved in, IEA (4):
Elavl1, Mettl16, Samd4a, Samd4b

Genes annotated directly: acts upstream of or within, ISO (5):
Brf1, Scgb1a1, Rnasel, Pcbp4, Calcr

Further genes annotated to more specific terms (228):
Adarb2, Ago3, Angel2, Apobec1, Arid5a, Axin2, Boll, C5h1orf94, Celf1, Cfap161, Cirbp, Cnot1, Cnot2, Cnot3, Cnot6, Cnot6l, Cnot7, Cnot8, Cnot9, Cpeb3, Cryz, Csde1, Dazl, Dcp1a, Dcp1b,
Dcps, Dhx9, Dicer1, Dis3l2, Dnd1, E2f1, Eif4enif1, Fam76b, Fastk, Fastkd1, Fastkd2, Fastkd3, Fastkd5, Fbll1, Fto, Fus, Gdnf, Gigyf2, Gtsf1, Helz, Hnrnpa0, Hnrnpc, Hnrnpr, Hnrnpu, Igf2bp1,
Igf2bp2, Igf2bp3, Ikbke, L1td1, Larp1, Larp1bl, Larp4b, Mapkapk2, Meioc, Mettl14, Mettl3, Mir1, Mir100, Mir106a, Mir106b, Mir125a, Mir125b1, Mir125b2, Mir128-1, Mir128-2, Mir130a, Mir130b, Mir133a1, Mir135b, Mir137,
Mir140, Mir142, Mir144, Mir145, Mir146a, Mir151, Mir17, Mir181a-1, Mir181a2, Mir181b1, Mir181b2, Mir181c, Mir181d, Mir185, Mir18a, Mir190b, Mir191, Mir192, Mir193a, Mir195, Mir196a1, Mir196a2, Mir196b, Mir196b-2, Mir19a,
Mir19b1, Mir19b2, Mir1a-1, Mir200b, Mir200c, Mir204, Mir206, Mir20a, Mir20b, Mir210, Mir211, Mir212, Mir214, Mir223, Mir23a, Mir24-1, Mir24-2, Mir26b, Mir27a, Mir27b, Mir29b-3, Mir29b1, Mir29b2, Mir30b, Mir320a,
Mir322, Mir322-2, Mir326, Mir337, Mir340, Mir340-2, Mir342, Mir34b, Mir350, Mir350-2, Mir3582, Mir365b, Mir423, Mir451a, Mir497, Mir544, Mir665, Mir708, Mir9-1, Mir9-2, Mir9-3, Mir93, Mir96, Mir98, Mirlet7a-2,
Mirlet7a1, Mirlet7b, Mirlet7c-1, Mirlet7c-2, Mlh1, Mov10, Mtor, Myd88, Nanos1, Nanos2, Nanos3, Nicol1, Noct, Npm1, Nrde2, Nynrin, Pabpc1, Pabpn1l, Paip1, Pan2, Pan3, Parn, Patl1, Patl2, Pde12,
Piwil1, Piwil2, Piwil4, Plekhn1, Pnldc1, Pnpt1, Prrc2a, Prrc2b, Ptbp1, Qki, Rbm10, Rbm38, Rbm46, Rbm47, Rc3h2, Rida, Rock1, Rock2, Secisbp2, Slc11a1, Srsf1, Syncrip, Taf15, Tardbp, Tbrg4,
Tent4a, Tent4b, Tent5a, Tent5b, Tent5c, Tent5d, Thrap3, Tirap, Tnrc6b, Tnrc6c, Tob1, Traf2, Traf3ip2, Traf5, Trim71, Tut1, Tut4, Tut7, Upf1, Vegfa, Vip, Ybx1, Ybx2, Zar1, Zc3h12a,
Zc3h12b, Zc3h12d, Zfp36l3

Identifier: GO:0043488
Parent terms: is a regulation of RNA stability; is a regulation of mRNA catabolic process
Child terms with annotated genes: regulation of mRNA stability involved in response to stress (1); regulation of mitochondrial mRNA stability (7); mRNA stabilization (73); mRNA destabilization (171); regulation of nuclear-transcribed mRNA catabolic process, deadenylation-dependent decay (24); regulation of mRNA stability involved in cellular response to UV (1); regulation of 3'-UTR-mediated mRNA stabilization (9)
